# organism

Organism: Homo sapiens
Source: Harmonizome dataset GeneRIF Biological Term Annotations
Set type: biological term
Association: gene-biological term associations from literature-supported statements describing functions of genes
Measurement: association by literature curation

Genes (36):
ALAS2 CDKN1A CLPP CXCL8 DHH FADS1 GABARAP GATA1 HIF1A HSF1 HSP90AA1 HSP90B1 IHH IKBKE KITLG MASP1 MIR155 NF1 NFKB1 NOS3 NOTCH1 NOX1 NOX4 QRFP RNF2
SERPINB9 SESN3 SHH SLC15A2 SLC34A1 SLC34A3 TF TFF1 TNF TP53 WNT1
